Gene set: PMC7902901-Table 12.xlsx-STAT2-Unnamed 7 STAT2
Species: Homo sapiens
Database: Enrichr library Rummagene transcription factors
Study: PMC7902901
Set type: gene sets mined from supplementary tables of open-access papers
Resource: https://rummagene.com/

Genes (36):
- APOL1 (apolipoprotein L1)
- APOL2 (apolipoprotein L2)
- APOL6 (apolipoprotein L6)
- ATF3 (activating transcription factor 3)
- BATF2 (basic leucine zipper ATF-like transcription factor 2)
- CD274 (CD274 molecule)
- CREB3L4 (cAMP responsive element binding protein 3 like 4)
- CREG1 (cellular repressor of E1A stimulated genes 1)
- CXCL10 (C-X-C motif chemokine ligand 10)
- CXXC5 (CXXC finger protein 5)
- DTX3L (deltex E3 ubiquitin ligase 3L)
- FUT4 (fucosyltransferase 4)
- ICAM1 (intercellular adhesion molecule 1)
- ID3 (inhibitor of DNA binding 3)
- IFI35 (interferon induced protein 35)
- IFIT3 (interferon induced protein with tetratricopeptide repeats 3)
- IFITM1 (interferon induced transmembrane protein 1)
- IFITM3 (interferon induced transmembrane protein 3)
- IRF1 (interferon regulatory factor 1)
- KLHDC7B (kelch domain containing 7B)
- LAP3 (leucine aminopeptidase 3)
- LDLR (low density lipoprotein receptor)
- LYSMD2 (LysM domain containing 2)
- NLRC5 (NLR family CARD domain containing 5)
- PARP14 (poly(ADP-ribose) polymerase family member 14)
- PSMB8 (proteasome 20S subunit beta 8)
- PSMB9 (proteasome 20S subunit beta 9)
- RDH11 (retinol dehydrogenase 11)
- RTP4 (receptor transporter protein 4)
- SNX20 (sorting nexin 20)
- SOCS1 (suppressor of cytokine signaling 1)
- SPG7 (SPG7 matrix AAA peptidase subunit, paraplegin)
- SYNPO (synaptopodin)
- TAP1 (transporter 1, ATP binding cassette subfamily B member)
- TNFSF10 (TNF superfamily member 10)
- TRIM21 (tripartite motif containing 21)
